# positive regulation of protein localization to centrosome

Organism: Canis lupus familiaris
Source: Gene Ontology annotations
Aspect: biological process
Evidence codes: IEA electronic annotation

Any process that activates or increases the frequency, rate or extent of protein localization to centrosome.

Genes annotated directly: involved in, IEA (6):
- PARD6A (par-6 family cell polarity regulator alpha)
- CEP250 (centrosomal protein 250)
- GSK3B (glycogen synthase kinase 3 beta)
- BICD1 (BICD cargo adaptor 1)
- APC (APC regulator of WNT signaling pathway)
- NUP62 (nucleoporin 62)

Identifier: GO:1904781
Synonyms: positive regulation of protein localisation to centrosome; up regulation of protein localisation to centrosome; up regulation of protein localization to centrosome; up-regulation of protein localisation to centrosome; up-regulation of protein localization to centrosome; upregulation of protein localisation to centrosome
Parent terms: is a positive regulation of protein localization; is a regulation of protein localization to centrosome
Regulates: positively regulates protein localization to centrosome
